Signature: HeadandNeck_Shrieve01_22genes
Species: Homo sapiens
Database: GeneSigDB
Description: Table 1 The selected radiation-resistant genes from the Atlas human cancer 1.2 array analysis
Tissue: Head and Neck Cancer
Study organism: Human
Platform: Clontech_Atlas_13K
Source paper: PMID 11289099, Table11

Genes (21):
CCND1, CD74, COL1A2, DCN, DENND2B, FOXN3, HINT1, HMGN2, IGFBP3, IGHA1, ISG20, JAG2, JUN, LTBR, MMP3, PHC2, PTPA, RPSA, SOCS3, TJP1, UPP1
